ESR1 15608294 ChIP-ChIP MCF-7 Human
Homo sapiens, Enrichr library ChEA 2022

Study: PMID:15608294
Set type: target genes near binding peaks of a transcription factor in ChIP experiments
Resource: https://maayanlab.cloud/chea3/

Genes (74):
- BRCA1 (BRCA1 DNA repair associated)
- ZNF566 (zinc finger protein 566)
- NUP155 (nucleoporin 155)
- DCC (DCC netrin 1 receptor)
- F12 (coagulation factor XII)
- MCM3 (minichromosome maintenance complex component 3)
- PTMA (prothymosin alpha)
- BCAN (brevican)
- EBAG9 (estrogen receptor binding site associated antigen 9)
- COMT (catechol-O-methyltransferase)
- ZNF217 (zinc finger protein 217)
- C3 (complement C3)
- ZNF611 (zinc finger protein 611)
- BRF1 (BRF1 general transcription factor IIIB subunit)
- ZNF600 (zinc finger protein 600)
- TNPO2 (transportin 2)
- PMPCA (peptidase, mitochondrial processing subunit alpha)
- AVP (arginine vasopressin)
- AGT (angiotensinogen)
- FOS (Fos proto-oncogene, AP-1 transcription factor subunit)
- CCNH (cyclin H)
- LCN2 (lipocalin 2)
- COX7A2 (cytochrome c oxidase subunit 7A2)
- PRL (prolactin)
- MOV10 (Mov10 RNA helicase)
- NMNAT2 (nicotinamide nucleotide adenylyltransferase 2)
- SDC3 (syndecan 3)
- CYP1B1 (cytochrome P450 family 1 subfamily B member 1)
- COL1A2 (collagen type I alpha 2 chain)
- EFNA5 (ephrin A5)
- CTSD (cathepsin D)
- LTF (lactotransferrin)
- SCARB1 (scavenger receptor class B member 1)
- VEGFA (vascular endothelial growth factor A)
- PITX2 (paired like homeodomain 2)
- LCOR (ligand dependent nuclear receptor corepressor)
- TRIP10 (thyroid hormone receptor interactor 10)
- SERPINE1 (serpin family E member 1)
- ASB16 (ankyrin repeat and SOCS box containing 16)
- SERPINB9 (serpin family B member 9)
- HOXA10 (homeobox A10)
- ENSA (endosulfine alpha)
- CNTNAP1 (contactin associated protein 1)
- PGRMC1 (progesterone receptor membrane component 1)
- TFAP2C (transcription factor AP-2 gamma)
- EIF3C (eukaryotic translation initiation factor 3 subunit C)
- NQO1 (NAD(P)H quinone dehydrogenase 1)
- CKB (creatine kinase B)
- CHAT (choline O-acetyltransferase)
- BRIP1 (BRCA1 interacting DNA helicase 1)
- ABCG2 (ATP binding cassette subfamily G member 2 (JR blood group))
- PGR (progesterone receptor)
- OVGP1 (oviductal glycoprotein 1)
- TGFA (transforming growth factor alpha)
- LTA4H (leukotriene A4 hydrolase)
- OXT (oxytocin/neurophysin I prepropeptide)
- TERT (telomerase reverse transcriptase)
- BCL2 (BCL2 apoptosis regulator)
- CGN (cingulin)
- SIRT3 (sirtuin 3)
- PELP1 (proline, glutamate and leucine rich protein 1)
- CASP8AP2 (caspase 8 associated protein 2)
- CMAS (cytidine monophosphate N-acetylneuraminic acid synthetase)
- HRAS (HRas proto-oncogene, GTPase)
- ZNF525 (zinc finger protein 525)
- HOXC13 (homeobox C13)
- DGKI (diacylglycerol kinase iota)
- MGA (MAX dimerization protein MGA)
- TFF1 (trefoil factor 1)
- PLEKHA6 (pleckstrin homology domain containing A6)
- RPS16 (ribosomal protein S16)
- EFEMP1 (EGF-like fibulin extracellular matrix protein 1)
- TP53 (tumor protein p53)
- HSF2BP (heat shock transcription factor 2 binding protein)
